Relations of Homo sapiens SLIT1 in curated interaction databases, through Pathway Commons

SLIT1 interacts with ADAMTSL4 (IntAct/BioGRID) [PMID 32296183]; APBB1 (IntAct) [PMID 24284412]; ATN1 (IntAct/BioGRID/HPRD) [PMID 16713569]; BCAR1 (BioGRID) [PMID 33001583]; CHRDL2 (IntAct/BioGRID) [PMID 32296183]; CUL3 (BioGRID) [PMID 35563538]; CYSRT1 (IntAct/BioGRID) [PMID 32296183]; DISC1 (IntAct) [PMID 31413325]; FHL5 (IntAct/BioGRID) [PMID 32296183]; FXR1 (IntAct/BioGRID) [PMID 21653829]; GPC1 (HPRD) [PMID 10364234]; HOXA1 (IntAct/BioGRID) [PMID 21653829, 32296183]; KRTAP1-1 (IntAct/BioGRID) [PMID 32296183]; KRTAP10-8 (IntAct/BioGRID) [PMID 32296183]; KRTAP13-2 (IntAct/BioGRID) [PMID 32296183]; KRTAP13-3 (IntAct/BioGRID) [PMID 32296183]; MEOX2 (BioGRID) [PMID 32296183]; MKRN2 (BioGRID) [PMID 32460013]; MTNR1A (IntAct/BioGRID) [PMID 26514267]; ROBO1 (HPRD) [PMID 10433822]; TRIM42 (IntAct/BioGRID) [PMID 32296183]; TRIM67 (BioGRID) [PMID 36215168]; ZNF620 (IntAct/BioGRID) [PMID 32296183].